Organism: Xenopus laevis
Source: Gene Ontology annotations
Aspect: biological process
Evidence codes: IEA electronic annotation

Genes annotated directly (2):
- srp54.S (signal recognition particle 54kDa S homeolog): acts upstream of or within, IEA
- srp54.L (signal recognition particle 54kDa L homeolog): acts upstream of or within, IEA

Further genes annotated to more specific terms (19):
sec63.L, srp9.S, ssr3.L, srp72.S, srp14.S, sec63.S, ubl4a.S, ssr3.S, srp9.L, srp68.L, tram1.L, srpra.L, srp68.S, tram2.S, srp14.L, tram2.L, srp19.S, srp19.L, tram1.S

GO term: protein targeting to ER
The process of directing proteins towards the endoplasmic reticulum (ER) using signals contained within the protein. One common mechanism uses a 16- to 30-residue signal sequence, typically located at the N-terminus of the protein and containing positively charged amino acids followed by a continuous stretch of hydrophobic residues, which directs the ribosome to the ER membrane and initiates transport of the growing polypeptide across the ER membrane.
Identifier: GO:0045047
Synonyms: protein targeting to endoplasmic reticulum; protein-endoplasmic reticulum targeting; protein-ER targeting
Parent terms: is a protein targeting; is a establishment of protein localization to endoplasmic reticulum
Child terms with annotated genes: SRP-dependent cotranslational protein targeting to membrane (20); post-translational protein targeting to endoplasmic reticulum membrane (3)
